Organism: Saccharomyces cerevisiae S288C
Source: Alliance of Genome Resources disease annotations
Evidence codes: IEA electronic annotation

Associated genes (2):
- PTP1 (tyrosine protein phosphatase PTP1): implicated via orthology, IEA based on PTPRC (Hsa)
- PTP3 (tyrosine protein phosphatase PTP3): implicated via orthology, IEA based on PTPRC (Hsa)

Disease: severe combined immunodeficiency 105
A severe combined immunodeficiency that is characterized by onset of recurrent infections in early infancy and that has material basis in homozygous or compound heterozygous mutation in the PTPRC gene on chromosome 1q31.
Identifier: DOID:0061074
Synonyms: IMD105; IMMUNODEFICIENCY 105
Parent terms: is a autosomal recessive disease; is a severe combined immunodeficiency
